Transcription factor: IRX2 (iroquois homeobox 2)
Species: Homo sapiens
Database: ChEA3 tissue library, urinary
Content: genes co-expressed with the factor in samples of this tissue

Co-expressed genes (300):
IRX2-DT, CLDN19, POU3F3, TMEM72, UMOD, CYS1, CDH16, ATP1B1, CDKN1C, EMX1, ATP1A1, EFHD1, MAL, AIF1L, CLDN10, IRX1, PRR35, HOXD8, ARHGAP24, CASR, PTGER1, BCAM, EPCAM, ESRRB, KNG1,
GPRC5B, SLC9A3, KIF12, SMTNL2, ESRRG, PEBP1, UGT8, BICDL1, TFCP2L1, DUSP9, KCNJ1, CTDSPL, MST1L, VAV3, CYFIP2, RAP1GAP, C1orf210, PRDM16, NHERF2, AK3, PPP1R1A, KCNJ10, VAMP2, FXYD2, ACSS1,
CLDN16, MTURN, CLCNKB, KCNJ16, RGL3, PALM3, MPC1, RTN4, AVPR2, ACP3, HS6ST1, WNK4, FGF9, NELL1, ELFN1, RAB17, CLCNKA, LCN12, ISCU, NHLRC4, PDE1A, NEURL3, SEMA3G, SOD3, PHYHIPL,
ITM2B, POU3F4, ACVR1B, CLCN5, TMEM207, EGF, LAPTM4A, AHCYL1, KIFC3, SCTR, CNPPD1, GNG7, LMBRD1, LRRN2, PTGER3, SEMA6D, GCGR, ZDHHC14, MFSD6L, SUSD4, ILDR1, IMPA2, SFRP1, RETREG1, HSD11B2,
HSPA2, IDH2, GAL3ST3, SNRPN, RP5-1187M17.10, COL4A3, FBXO2, TNFSF13, CYSTM1, SLC25A4, SCIN, ST6GAL1, FAM171A1, CA12, PRSS8, KBTBD11, TMEM213, DDAH1, B3GNT2, RBM47, CGNL1, TNFSF12, HADHB, KCNK13, EPOR,
RASL11B, GALNT18, SEC62, TCTA, DMTN, NDUFA5, NPM1P25, BLNK, COL4A4, SLC60A1, HPN, FAM222A, LLGL2, HNF1B, RAPGEF3, ARSD, LARGE2, RASD1, TMEM150C, CCDC160, PALM, MT-ND3, NDRG2, HOXB2, MPC2,
TMBIM4, BSND, NDFIP1, ARNT2, TFAP2B, EMCN, EXOC3L2, SOX6, SLC43A2, SPOCK2, DNASE1L3, SCNN1G, TMEM37, HYAL1, HSPB7, CTSO, CASKIN2, TMEM125, CXXC5, CPVL, CAMK2N1, IVNS1ABP, SGK2, MIR1199, LYRM9,
ADAMTSL2, RAMP3, SERPINA5, ENAM, SLC16A12, LGR4, KCNQ1, PLPP3, CPT1A, PLCL1, MOB3B, HIPK2, VPS37D, ZNF467, MTFR1L, LEPROT, MITF, ADCY5, NUAK2, DNAJC19, ATP6V0C, NPNT, SLC12A1, PAX8, OBSL1,
CCDC198, PRKCQ, VASN, DNALI1, AUH, MICU2, SDHD, FNIP2, SIM1, MOCS2, PPP2CB, SOX18, ANKRD2, VMA22, PLVAP, DTX1, GPRC5C, CFI, USP2, TMEM52B, COBLL1, F11, AF186192.5, AMIGO1, BDH2,
PKP4, HDAC11, PCP2, MTMR10, PPP2R3A, DEPTOR, MUC15, CRIP2, RP11-359M6.2, ATP6V1B1, BSPRY, SPATC1, GINM1, CA10, NPY1R, ZNF385B, RNF5, C1orf115, MT-ATP6, CXCL12, RP11-459D22.1, TYRP1, CD200, STK32B, COA3,
AQP2, VEPH1, RBPMS, SLC2A11, PLEKHB1, RAMP2, THSD7A, REEP5, NPR1, SCNN1A, PADI2, TRIM2, MGST3, GLIS2, MT-ND2, SHISA3, ATP12A, EXOC3, EPHX2, TDRP, CX3CL1, TRIB2, ATP1B2, CAPN12, CRYL1,
GBA2, GMPR, SYPL2, DAB2, LRRC19, FAM131C, CHDH, SULT1C2, SRSF8, ALKAL2, SERF2, PHYHD1, ACADM, BBS1, GRAMD1C, KANK3, FAM149A, AC132008.1, CTDSP1, TSC22D1, HIBADH, SPTBN2, TNS2, ITPKB, TSPAN8
